Organism: Mus musculus
Source: Gene Ontology annotations
Aspect: molecular function
Evidence codes: IEA electronic annotation; ISS sequence or structural similarity

Genes annotated directly (1):
- Tgm2 (transglutaminase 2, C polypeptide): enables, ISS; IEA

GO term: peptide noradrenalinyltransferase activity
Catalysis of the reaction: (R)-noradrenaline + L-glutaminyl-[protein] = 5-(R)-noradrenalinyl-L-glutamyl-[protein] + NH4+.
Identifier: GO:0120298
Parent terms: is a acyltransferase activity, transferring groups other than amino-acyl groups
